# ESR2 (estrogen receptor 2)

Organism: Homo sapiens
Source: ChEA3, GTEx co-expression library
Content: the 300 genes whose expression follows the factor's most closely across GTEx samples

Co-expressed genes (300):
AMHR2 RCL1 SLC8B1 MAP3K5 BST2 INTS9 TRIM24 SIMC1 FKBP9P1 DENND4A ZNF275 NR0B1 CCDC134 ZNF765 IREB2 TBC1D4 HELQ DDB1 ERN1 GTF2E2 DUSP16 PYY2 STAR AKR1B1 SLC40A1
SOAT1 LINC00887 WDR25 CYB561A3 ZNF641 TTI1 LINC00908 NCBP2L AS3MT ABCF3 MAP3K15 MSH6 FDXR BABAM2 MGARP LINC02691 CYP17A1 FPGS LINC01807 KCNK3 TMEM209 LEMD1-AS1 TMEM138 POLG2 SLC16A9
NGLY1 ALAS1 SEMA6A-AS1 LONP1 PPIAP46 BANP PSORS1C3 PARP11 LRRC61 NEU3 RMDN2 EPHX1 INHA GALM PLBD2 CYP11A1 PVT1 RWDD4 MED25 JADE3 NRK RDX ING2 GNS RBP1
CYB5B CYP21A2 RARRES2 LINC02363 CIAO1 SLC47A1 RBBP7 CTNNAL1 TFB1M ASB4 COPG2 MIR377 MED12 PPP2R2D THTPA MIR656 INTS6 ATR PTOV1-AS1 UBXN8 APOBEC3F PHF6 DNMT3A EHMT1 COX15
KLHL15 SYNE2 CUZD1 TM7SF2 NR5A1 SLC25A19 C2CD2 KSR1 NECAB3 ZNF280A AADAC ARFGAP3 KIAA1958 C1QTNF1-AS1 ABCB1 CSTF1 NUP62 TAF4B NUP88 ZNF878 RBM15 JMJD4 CLRN1 ZBED10P WHRN
BLTP3A PTF1A KLHL4 GRPEL1 UBAP2 ZNF66 ZNF100 BAHD1 SEPTIN6 USP37 CTNS AKAP7 AOX1 KCNJ5 MIR496 HMBOX1 NOB1 CYREN RARS2 PPIF MIR369 CCNT1 DHCR24 COX19 ACSF3
PCNX1 TMCO6 SERPINA5 SCML2 MRAP TBX3 IDH1 STT3B RSL1D1 HSD3B2 PABIR3 TWNK B4GALT5 SCARB1 SLC25A17 ALKAL2 POLR2D ABCD1 TIFA CCNK GET4 SDCBP2-AS1 TFB2M AQP11 SINHCAF
OSBP SREBF1 MIR17HG TBK1 PCED1B TGIF2 STAMBPL1 PROK1 PIGF PIGH TFAM JAGN1 EIF3M DERL1 CEBPZ RBKS NOP14 ZFYVE21 LINC02476 DEPDC5 SIGLEC11 MIR217 MYO7A CTSA ZNF485
AGAP5 IQCB1 TAF4 CCT8 POLR1B NONO MORC4 DBN1 STN1 FDX1 ZRANB3 EFTUD2 METTL1 CYP11B1 XRN2 PWWP3B SLC7A2 NT5C3A COQ8A POLR1H SLC35F5 C18orf21 MTRF1 GTPBP4 GTF2E1
PCBP2 GSTA3 ZNF525 PEX3 NEGR1 DPH5 TSFM ZIM2 DNAJC2 NPTN PABPC4 ACP1 TMEM120A B4GALT7 KISS1R LINC01502 APOBEC3C LINC01812 DNAI3 SNORD113-9 COX18 ADGRV1 NUP62CL TMEM277P SECISBP2
RFC3 HSPA9 PNKP SLC60A2 UBE2D3 KCNQ1 DHX37 GSTA1 RXYLT1 SETDB1 PLEKHG7 EDRF1 SH3BP5 EIF4B ASCC1 RTL8A PCCB CCDC77 CELA1 GASK1B CCDC32 DOCK1 ACTMAP ST3GAL4 FBXO9
SERINC5 ERV3-1 EXOSC3 GLE1 ZNF264 FOXL2 FOXL2NB SIRT1 UNG APOBEC3G KLHDC8A CTR9 TMEM217 ZMYM3 CCDC18 NUP35 PCBP1 OIP5 MACO1 EXOSC5 ARX TXN2 ZSCAN2 IFI27L1 TBC1D22B
